parental
Homo sapiens, Harmonizome dataset GeneRIF Biological Term Annotations

Set type: biological term
Association: gene-biological term associations from literature-supported statements describing functions of genes
Measurement: association by literature curation

Genes (107):
BRCA2, MTHFR, GLUD1, HTT, RBL2, F2, HELQ, BRAF, MYC, SLC6A4, STAT3, TNF, GNAS, CD38, CP, SLC6A10P, DKK4, OXT, TSC2, TNFSF10, SRC, TGM1, UBE3A, EGFR, MST1R,
LMNA, PAH, E2F1, MIR27A, PRNP, BCL2, HTR2A, SRD5A2, CDA, NR3C1, ALDH1A1, ERBB2, DNMT1, NLRP7, GRIP1, TERT, FOXP2, SOD2, OPRM1, HLA-DRB3, KHDC3L, PRKD1, IL6, COMT, OCA2,
LPA, PTGS2, ALDH2, RRM1, STOX1, DLK1, INS, ANKK1, HMGB1, CTSB, APC, CXCR4, BDNF, CETP, TYR, CTSD, MECP2, APOE, SMAD4, LAMA5, FCGR2A, TP73, DRD4, EZR, FTO,
F5, VEGFA, ASF1B, DMD, PTEN, ABCC1, ABCB1, CDH1, KIF21A, HLA-DRB4, OXTR, ERCC1, FOLH1, ASF1A, ATXN3, PLK4, MCL1, PHOX2B, INPP5D, MEG3, BRCA1, CRP, NFKB1, ABCG2, MAOA,
MMP1, HLA-DRB1, CHRM2, MMP9, SCN1A, DRD2, CEP76
